GO term: translation regulator activity
Species: Gallus gallus
Database: Gene Ontology annotations
Description: Any molecular function involved in the regulation of initiation, activation, perpetuation, repression or termination of polypeptide synthesis at the ribosome.
Identifier: GO:0045182
Parent terms: is a molecular_function
Child terms with annotated genes: translation activator activity (8); translation repressor activity (18)
Aspect: molecular function
Evidence codes: IBA biological aspect of ancestor; IEA electronic annotation; ISS sequence or structural similarity

Genes annotated directly (4):
- FXR1 (FMR1 autosomal homolog 1): enables, IBA
- CNBP (CCHC-type zinc finger nucleic acid binding protein): enables, IBA
- RPL10L (ribosomal protein L10-like): enables, ISS
- FMR1 (Fragile X messenger ribonucleoprotein 1): enables, IBA

Genes annotated directly: enables, IEA (10):
- A0A8V1AAM1
- CPEB1 (cytoplasmic polyadenylation element binding protein 1)
- PRRC2B (proline rich coiled-coil 2B)
- IGF2BP1 (insulin like growth factor 2 mRNA binding protein 1)
- PRRC2C (proline rich coiled-coil 2C)
- CPEB3 (cytoplasmic polyadenylation element binding protein 3)
- RACK1 (receptor for activated C kinase 1)
- CPEB2 (cytoplasmic polyadenylation element binding protein 2)
- CPEB4 (cytoplasmic polyadenylation element binding protein 4)
- NEURL1 (neuralized E3 ubiquitin protein ligase 1)

Further genes annotated to more specific terms (21):
- BOLL (boule homolog, RNA binding protein)
- C8orf88 (chromosome 8 open reading frame 88)
- CELF2 (CUGBP Elav-like family member 2)
- CTIF (CBP80/20-dependent translation initiation factor)
- CYFIP1 (cytoplasmic FMR1 interacting protein 1)
- DAZL (deleted in azoospermia like)
- DHX29 (DExH-box helicase 29)
- EIF4EBP2 (eukaryotic translation initiation factor 4E binding protein 2)
- GIGYF2 (GRB10 interacting GYF protein 2)
- LARP1 (La ribonucleoprotein domain family member 1)
- MIF4GD (MIF4G domain containing)
- PAIP1 (poly(A) binding protein interacting protein 1)
- PAIP2B (poly(A) binding protein interacting protein 2B)
- PURA (purine rich element binding protein A)
- RPS27L (ribosomal protein S27 like)
- SAMD4A (sterile alpha motif domain containing 4A)
- SERBP1 (SERPINE1 mRNA binding protein 1)
- SHMT1 (serine hydroxymethyltransferase 1)
- TRIM71 (tripartite motif containing 71)
- TYMS (thymidylate synthetase)
- ZFP36L2 (ZFP36 like 2 zinc finger CCCH-type)
